SMAD4 (SMAD family member 4)
Homo sapiens, ChEA3 tissue library, skin

Content: genes co-expressed with the factor in samples of this tissue

Co-expressed genes (300):
ATF7IP, MED13, DYRK1A, PGAP1, OSBPL8, SP3, PANK3, TMEM106B, CTDSPL2, BRWD3, WDFY3, ATAD2B, MAP3K1, MARCHF1, PCF11, TAF1, HOOK3, UBE3A, ATG2B, UBN2, ARFGEF1, AFF1, NUFIP2, BRWD1, ZC3H6,
PPM1L, MBTD1, NCOA2, MIER3, LRIG2, FEM1B, NHLRC2, HIPK3, MAP3K2, NOTCH2, ELK4, CLASP2, BCL2, ARL5A, ARID1B, RBM12B, LIFR, RELCH, TMEM65, TCF4, RABGAP1L, ZBTB37, LPP, FAM135A, EPS15,
FRYL, GAN, RMND5A, APPL1, TRIM33, RALGAPA1, SMAD5, BRAF, QKI, FOXO1, SLC44A1, YTHDC2, ZMYM2, MATR3, PLEKHA1, REST, ZNF24, ZDHHC17, TRPM7, DPP8, BACH1, NAB1, TET2, KIF13A, PURB,
BTAF1, HEATR5B, RORA, BAZ2B, ROBO1, KMT2E, ZC3H11A, ZNF736, CFAP97, PPM1B, SMCHD1, TMEM64, CPEB2, USP12, DLG2, TANC1, VCPIP1, IPMK, CREB1, SIAH1, PUM2, ICE2, SHPRH, NEBL, LRRC8B,
PPM1A, NFIB, DDX17, ZNF431, FBXW7, P2RY1, CPSF6, UBR5, SFT2D2, ARHGAP12, MED13L, LONRF1, CDK13, TET3, PARG, ARAP2, TIAM1, BRD10, HIPK1, KCTD3, ZNF280D, ZNRF2, SPTBN1, MAP4K3, RASA2,
FOXN3, SMARCA2, NUDT4, GPBP1L1, ZKSCAN1, SPRY1, SMG1, SLC19A2, FGFR2, FHIP1A, XRN1, RIF1, ITPRID2, ZDHHC21, JMY, MSL2, ABCA5, TFDP2, PJA2, ZNF217, RC3H1, BCL11B, ZBTB33, HYCC2, SP4,
AFTPH, RP11-504P24.3, SLC35A3, ANGEL2, RAP2A, ATP7A, SPOPL, OGA, SELENOP, CXADR, SMARCAD1, ZBTB34, CLCN3, CLEC2A, SESN3, DMXL1, RETREG1, ZDHHC20, DENND11, YTHDC1, UBE4B, AXIN2, RBMS1, MON2, BMPR1A,
GRIP1, MAP4K5, SMAD2, DDI2, PPP4R3A, SLC2A13, MIB1, CLN5, TJP1, PREX2, TPRG1, CENPC, ITGA9, EPC2, ZNF711, TNFRSF19, SASH1, CUL4A, PUS7L, YPEL2, PPP4R3B, FGD4, TNKS, LY75, CFLAR,
P2RY14, SH3BP2, TMPPE, TAF4B, ZC3H12C, SLC16A10, ARHGAP5, N4BP2L1, TC2N, ZNF507, CUL3, FAM76B, N4BP2, SH3D19, ANKRD13C, PIKFYVE, KIF21A, ETV3, BCL11A, CNOT6L, TMEM168, ARHGEF12, CNTNAP3B, EGLN1, MAPK8,
UBR3, PCMTD1, KLF8, POLR2M, LNPEP, ZNF292, ZBTB10, ANKRD50, BLTP1, MRTFB, ZBTB6, GAB1, DCLK1, DCP2, ADSS2, DDHD1, LMBRD2, LCORL, PRKAR1A, HACE1, RP11-437B10.1, HLA-DQA1, FRK, DICER1, AKAP11,
KLHL24, MAPKAPK5, CD1A, AGO3, RP11-393I2.2, FBXL3, INO80D, PRP4K, CD2AP, DDHD2, MCM9, NCOA3, NOPCHAP1, RP11-445J14.1, VPS36, PPP1R2, SLC9C1, RLIM, RBM22P4, ZNF678, ABI2, INTU, ZBTB39, KAT6A, ZNF264,
DOCK9, ALG10B, AVL9, NHLRC3, CHD6, ADAM32, ANKRD46, GNB4, RNF38, CLINT1, RBM39, MTRNR2L12, DNAJC10, SLMAP, FOXN2, EIF4E3, PRKAA1, OPA1, RPAP2, ZRANB2, ZFC3H1, LSM14A, SUCO, PREPL, DCAF17
